Organism: Mus musculus
Source: miEAA, miRPathDB GO Molecular function mature

microRNAs (10):
mmu-miR-1983, mmu-miR-3097-5p, mmu-miR-488-3p, mmu-miR-1b-3p, mmu-miR-151-5p, mmu-miR-669g, mmu-miR-471-3p, mmu-miR-3470b, mmu-miR-412-3p, mmu-miR-323-3p

microRNA set: ion transmembrane transporter activity
